Organism: Schizosaccharomyces pombe
Source: PomBase single-locus phenotype annotations

Genes whose perturbation gives this phenotype (1):
- wdr70 (WD repeat-containing protein): wdr70delta (deletion, Western blot assay) PMID:27098497

Phenotype: increased duration of mitotic DNA damage checkpoint during cellular response to methyl methanesulfonate
A cell cycle checkpoint phenotype in which the duration of cell cycle arrest or delay due to regulation by any mitotic DNA damage checkpoint is greater than in wild type during a cellular response to methyl methanesulfonate.
Identifier: FYPO:0005603
Synonyms: delayed mitotic DNA damage checkpoint deactivation during cellular response to methyl methanesulfonate; increased duration of mitotic DNA damage checkpoint during cellular response to MMS; prolonged mitotic DNA damage checkpoint during cellular response to methyl methanesulfonate
Parent terms: is a increased duration of mitotic DNA damage checkpoint; is a abnormal mitotic cell cycle regulation during cellular response to methyl methanesulfonate
